colitis
Homo sapiens, Rat Genome Database disease ontology annotations

An inflammatory bowel disease that involves inflammation located in colon.

Identifier: DOID:0060180
Synonyms: colitides
Parent terms: is a inflammatory bowel disease; is a colonic disease
Child terms with annotated genes: ischemic colitis (2); Clostridium difficile colitis (2); chemical colitis (5); ulcerative colitis (146); Experimental Colitis (72); Proctocolitis (1)
Evidence codes: EXP inferred from experiment; IAGP association of genotype and phenotype; IDA direct assay; IEP expression pattern; ISO sequence orthology

Genes annotated directly (126):
- ADAM17 (ADAM metallopeptidase domain 17): EXP from CTD PMID:24548422
- ADIPOQ (adiponectin, C1Q and collagen domain containing): ISO PMID:17604368; ISO PMID:21479819
- ADK (adenosine kinase): ISO PMID:11123368
- ADRB3 (adrenoceptor beta 3): ISO PMID:18492028
- AHR (aryl hydrocarbon receptor): EXP from CTD PMID:27783946
- ALOX5 (arachidonate 5-lipoxygenase): EXP from CTD PMID:15821759
- ANXA1 (annexin A1): ISO PMID:10489933
- APLN (apelin): ISO PMID:17391779
- APOA4 (apolipoprotein A4): IDA PMID:15254593
- AQP7 (aquaporin 7): IEP PMID:15338270
- ARG1 (arginase 1): severity, IEP PMID:28423665
- ARRB1 (arrestin beta 1): ISO PMID:21066892
- ATP5F1D (ATP synthase F1 subunit delta): treatment, ISO PMID:23840258
- BDNF (brain derived neurotrophic factor): ISO PMID:19932037
- BMP6 (bone morphogenetic protein 6): ISO PMID:22361727
- BTK (Bruton tyrosine kinase): ameliorates, ISO PMID:25379804
- CA1 (carbonic anhydrase 1): ISO PMID:31095872
- CARMIL2 (capping protein regulator and myosin 1 linker 2): IAGP from ClinVar PMID:25741868
- CAT (catalase): ISO PMID:21463646
- CCKBR (cholecystokinin B receptor): ISO PMID:15102523
- CCL2 (C-C motif chemokine ligand 2): ISO PMID:18690297
- CCR1 (C-C motif chemokine receptor 1): ISO PMID:16399111
- CD36 (CD36 molecule (CD36 blood group)): ISO PMID:19117124
- CD40 (CD40 molecule): ISO PMID:15591506
- CHEK2 (checkpoint kinase 2): IAGP from ClinVar PMID:10617473
- CHUK (component of inhibitor of nuclear factor kappa B kinase complex): treatment, ISO PMID:17543437
- CIITA (class II major histocompatibility complex transactivator): severity, ISO PMID:17043423
- CRHR2 (corticotropin releasing hormone receptor 2): ISO PMID:17586086; ISO PMID:21330446
- CTLA4 (cytotoxic T-lymphocyte associated protein 4): IAGP from ClinVar PMID:25741868; IAGP from ClinVar PMID:31156616
- CTSB (cathepsin B): ISO PMID:21802389
- CTSL (cathepsin L): ISO PMID:21802389
- CTSS (cathepsin S): ISO PMID:21802389
- CXCL8 (C-X-C motif chemokine ligand 8): ISO PMID:17242461
- CXCR2 (C-X-C motif chemokine receptor 2): ISO PMID:14738862
- CYP1A1 (cytochrome P450 family 1 subfamily A member 1): ISO PMID:21374063
- DUSP1 (dual specificity phosphatase 1): severity, ISO PMID:22461024
- ESR2 (estrogen receptor 2): ISO PMID:21252046
- FGF19 (fibroblast growth factor 19): ISO from CTD PMID:27580383
- GATA3 (GATA binding protein 3): treatment, ISO PMID:26306417
- GCG (glucagon): EXP from CTD PMID:22323126
- GHRL (ghrelin and obestatin prepropeptide): EXP from CTD PMID:19617644
- GPIHBP1 (glycosylphosphatidylinositol anchored high density lipoprotein binding protein 1): IAGP from ClinVar PMID:19304573
- GSTA4 (glutathione S-transferase alpha 4): ISO PMID:15309552
- HAVCR1 (hepatitis A virus cellular receptor 1): ISO PMID:23307618
- HLA-B (major histocompatibility complex, class I, B): IAGP PMID:2257626
- HMOX1 (heme oxygenase 1): EXP from CTD PMID:16365149; ISO PMID:22261574 | treatment, ISO PMID:21853095
- HNF1A (HNF1 homeobox A): IAGP from ClinVar PMID:25741868
- HP (haptoglobin): treatment, ISO PMID:22457771
- ICAM1 (intercellular adhesion molecule 1): ISO PMID:22261574
- ICOS (inducible T cell costimulator): ISO PMID:14731127
- IFNG (interferon gamma): EXP from CTD PMID:24548422; ISO PMID:16717119
- IGF1 (insulin like growth factor 1): EXP from CTD PMID:24782617
- IKBKB (inhibitor of nuclear factor kappa B kinase subunit beta): treatment, ISO PMID:17543437
- IL10 (interleukin 10): EXP from CTD PMID:19238344; ISO PMID:21949848; ISO PMID:22461024 | treatment, ISO PMID:23771723
- IL17A (interleukin 17A): EXP from CTD PMID:24548422; ISO PMID:14962796; ISO PMID:20881082
- IL1B (interleukin 1 beta): EXP from CTD PMID:23810507; ISO PMID:22969190
- IL33 (interleukin 33): severity, IEP PMID:28423665; ISO PMID:23172891
- IL33R (interleukin 33 receptor): severity, ISO PMID:23172891
- IL4 (interleukin 4): EXP from CTD PMID:24314293 | treatment, ISO PMID:9389741
- IL5 (interleukin 5): ISO PMID:22018693
- IL6 (interleukin 6): EXP from CTD PMID:22410118
- ITGB2 (integrin subunit beta 2): ISO PMID:11031123
- KDR (kinase insert domain receptor): ISO PMID:22261574
- LCT (lactase): ISO PMID:17218984
- LRBA (LPS responsive beige-like anchor protein): IAGP from ClinVar PMID:22608502
- LRRK2 (leucine rich repeat kinase 2): ISO PMID:21983832
- MADCAM1 (mucosal vascular addressin cell adhesion molecule 1): EXP from CTD PMID:16917232
- MC1R (melanocortin 1 receptor): ISO PMID:16543288
- MIF (macrophage migration inhibitory factor): EXP from CTD PMID:12105854; ISO PMID:17324399
- MIR150 (microRNA 150): EXP from CTD PMID:26937033
- MPO (myeloperoxidase): EXP from CTD PMID:23810507
- MSH2 (mutS homolog 2): ISO PMID:23883737
- MUC17 (mucin 17, cell surface associated): ISO PMID:16964428 | treatment, ISO PMID:23395625
- MUC2 (mucin 2, oligomeric mucus/gel-forming): ISO PMID:12395902; ISO PMID:19220658 | treatment, ISO PMID:21949848; ISO PMID:23395625
- MUC3A (mucin 3A, cell surface associated): ISO PMID:16964428
- NAMPT (nicotinamide phosphoribosyltransferase): EXP from CTD PMID:23810507
- NFASC (neurofascin): IAGP from ClinVar
- NFE2L2 (NFE2 like bZIP transcription factor 2): treatment, ISO PMID:30142311
- NOD1 (nucleotide binding oligomerization domain containing 1): ISO PMID:20921147
- NOD2 (nucleotide binding oligomerization domain containing 2): ISO PMID:16891783; ISO PMID:20921147; ISO PMID:21471573
- NOS2 (nitric oxide synthase 2): EXP from CTD PMID:17449036; ISO PMID:16866779; ISO PMID:21930116
- NOS3 (nitric oxide synthase 3): ISO PMID:17947450
- NTRK1 (neurotrophic receptor tyrosine kinase 1): ISO PMID:20638179
- NTRK2 (neurotrophic receptor tyrosine kinase 2): ISO PMID:20638179
- PGF (placental growth factor): ISO PMID:20142801
- PGLYRP3 (peptidoglycan recognition protein 3): IAGP from ClinVar
- PIK3CG (phosphatidylinositol-4,5-bisphosphate 3-kinase catalytic subunit gamma): ISO PMID:21244371
- PLA2G2A (phospholipase A2 group IIA): ISO PMID:17982090
- PPARA (peroxisome proliferator activated receptor alpha): susceptibility, ISO PMID:20650341
- PPARGC1A (PPARG coactivator 1 alpha): ISO PMID:22126533
- PTGER4 (prostaglandin E receptor 4): ISO PMID:20833794
- PTGS2 (prostaglandin-endoperoxide synthase 2): EXP from CTD PMID:11820457 | treatment, ISO PMID:17543437
- RELA (RELA proto-oncogene, NF-kB subunit): EXP from CTD PMID:23810507; ISO PMID:18623154
- REN (renin): treatment, ISO PMID:24858618
- RETN (resistin): treatment, ISO PMID:22630819
- SELL (selectin L): ISO PMID:18054560
- SELP (selectin P): ISO PMID:19147805
- SELPLG (selectin P ligand): ISO PMID:22009715
- SEMA3E (semaphorin 3E): IAGP from ClinVar PMID:25741868
- SI (sucrase-isomaltase): ISO PMID:16964428
- SIRT1 (sirtuin 1): EXP from CTD PMID:19940103
- SLC11A1 (solute carrier family 11 member 1): ISO PMID:19016783
- SOCS1 (suppressor of cytokine signaling 1): ISO PMID:16717119
- SPX (spexin hormone): EXP from CTD PMID:40320895
- SRC (SRC proto-oncogene, non-receptor tyrosine kinase): EXP from CTD PMID:17551092
- STXBP3 (syntaxin binding protein 3): IAGP from ClinVar PMID:25741868
- SYK (spleen associated tyrosine kinase): EXP from CTD PMID:33782605
- TAC1 (tachykinin precursor 1): ISO PMID:18715640
- TACR1 (tachykinin receptor 1): ISO PMID:18715640
- TACR2 (tachykinin receptor 2): ISO PMID:12490601; ISO PMID:18715640
- TES (testin LIM domain protein): EXP from CTD PMID:39237074
- TFF1 (trefoil factor 1): ISO PMID:8836141
- TIMP3 (TIMP metallopeptidase inhibitor 3): EXP from CTD PMID:24548422
- TLR3 (toll like receptor 3): ISO PMID:20011045
- TLR4 (toll like receptor 4): ISO PMID:19002562; ISO PMID:19924809
- TNF (tumor necrosis factor): EXP from CTD PMID:23810507
- TREM1 (triggering receptor expressed on myeloid cells 1): severity, ISO PMID:24453980
- TST (thiosulfate sulfurtransferase): EXP from CTD PMID:19647029
- TTC7A (tetratricopeptide repeat domain 7A): IAGP from ClinVar PMID:25174867; IAGP from ClinVar PMID:25741868
- UCN (urocortin): ISO PMID:21330446
- UCN2 (urocortin 2): ISO PMID:17586086
- UGP2 (UDP-glucose pyrophosphorylase 2): IAGP from ClinVar PMID:25741868
- VCAM1 (vascular cell adhesion molecule 1): ISO PMID:22261574
- VIP (vasoactive intestinal peptide): ISO PMID:19661153
- VIPR2 (vasoactive intestinal peptide receptor 2): ISO PMID:21295288
- XIAP (X-linked inhibitor of apoptosis): IAGP from ClinVar PMID:19398375

Further genes annotated to more specific terms (168):
ABCB1, ABCB4, ACE, ACE2, ACER3, ACSM3, ADCY7, ADRB2, AGER, AICDA, AKT1, ALB, ALOX12, ALPI, ARPC2, ARX, ATM, ATP5F1A, BCL2, BCL6, BIRC3, BRINP3, BTNL2, C3, CACNA1D,
CARD9, CASP3, CASP7, CCDC39, CCL20, CCL7, CCNY, CCR3, CCR6, CD68, CDH1, CDH3, CDKN1A, CFB, CHRNA7, COL18A1, COL1A1, COL6A3, CPA1, CSF1R, CSF3, CXCR1, CXCR3, CXCR4, CYP24A1,
DAP, DEFA5, DEFA6, DNAH11, DPEP1, DUOX2, ECM1, ELOVL5, EP300, EPHB2, EREG, EZH2, F2, FAS, FASLG, FCGR2A, FGF10, FGF7, FLNA, FOXP3, FUS, GC, GCK, GNA12, GPR65,
GPX1, GPX2, GSTM1, GSTT1, HAMP, HERC2, HLA-DQB1, HLA-DRB1, HMGB1, HNF4A, HNMT, HSF1, HSPA4, HTRA1, ICOSLG, IFNGR1, IGF1R, IGF2, IKZF1, IL12B, IL17F, IL17REL, IL18RAP, IL1R2, IL1RN,
IL2, IL23A, IL23R, IL25, IL7R, IRF4, IRF5, IRF9, IRGM, ITGA2, ITGA4, JAK2, KCNMA1, KIF21B, KL, LAMB1, LSP1, LTF, MAPK1, MAPK3, MASP2, MIR146A, MIR155, MIR21, MIR31,
MMP1, MMP2, MMP9, MSC, MST1, MTRR, MYD88, NFKBIA, NKX2-3, NPSR1, NPY, ORMDL3, PDGFRA, PDGFRB, PHEX, POC1A, PON1, PON3, PRDM1, PSMG1, PTGS1, PTPN2, RIPK2, RNASEL, SERPINA1,
SERPINE1, SIN3A, SLC26A3, SLC6A14, SMAD3, SMAD4, SOCS3, SPHK1, STAT3, THBD, TNFAIP3, TNFRSF1A, TNFSF15, TP53, TRPV1, VEGFA, VIPR1, YTHDC1
